# PENTAERYTHRITOL TETRANITRATE

Organism: Homo sapiens
Source: DSigDB
Evidence: text mining of abstracts

Genes named with it (3):
- ALDH1B1 (aldehyde dehydrogenase 1 family member B1): PMID 22298019, 22298019, 21156756, 21156756, 21252222
- TNNT1 (troponin T1, slow skeletal type): PMID 22424334, 20004055, 20152259, 23419970, 21435779, 22959657
- HMOX1 (heme oxygenase 1): PMID 20072927, 20157049, 22506100, 22506100, 21844097, 21844097
